ventral imaginal tissue
Drosophila melanogaster, Alliance of Genome Resources curated wild-type expression

Imaginal tissue that has a ventral location.

Identifier: FBbt:00005834
Parent terms: is a imaginal tissue
Child terms with annotated genes: ventral histoblast nest abdominal (2)

Genes expressed here (34):
- BaraA1 (Baramicin A1): (embryonic stage 13, RNA in situ); (embryonic stage 15, RNA in situ); 2 more
- Reg-5 (Rhythmically expressed gene 5): (embryonic stage 14, RNA in situ); (embryonic stage 15, RNA in situ); 2 more
- AdamTS-B (ADAM metallopeptidase with thrombospondin type 1 motif B): (embryonic stage 13, RNA in situ); (embryonic stage 14, RNA in situ); 4 more
- mthl5 (methuselah-like 5): (embryonic stage 16, RNA in situ); (embryonic stage 13, RNA in situ); 2 more
- Mes2 (Mesoderm-expressed 2): (embryonic stage 15, RNA in situ); (embryonic stage 14, RNA in situ); 2 more
- CG14968 (uncharacterized protein): (embryonic stage 15, RNA in situ); (embryonic stage 14, RNA in situ); 2 more
- CCHa2 (CCHamide-2): (embryonic stage 14, RNA in situ); (embryonic stage 15, RNA in situ); 2 more
- spir (spire): (embryonic stage 14, RNA in situ); (embryonic stage 12, RNA in situ); 4 more
- Amy-d (Amylase distal): (embryonic stage 15, RNA in situ); (embryonic stage 13, RNA in situ); 2 more
- nw (narrow): (embryonic stage 15, RNA in situ); (embryonic stage 16, RNA in situ); 2 more
- Cpr12A (Cuticular protein 12A): (embryonic stage 16, RNA in situ); (embryonic stage 13, RNA in situ); 2 more
- Su(H) (Suppressor of Hairless): (embryonic stage 11, RNA in situ); (embryonic stage 12, RNA in situ)
- gcl (germ cell-less): (embryonic stage 16, RNA in situ); (embryonic stage 15, RNA in situ); 2 more
- mlt (mulet): (embryonic stage 15, RNA in situ); (embryonic stage 16, RNA in situ); 2 more
- Dll (Distal-less): (embryonic stage 12, RNA in situ); (embryonic stage 15, RNA in situ); 4 more
- daw (dawdle): (embryonic stage 13, RNA in situ); (embryonic stage 15, RNA in situ); 2 more
- CG13894 (uncharacterized protein): (embryonic stage 16, RNA in situ); (embryonic stage 13, RNA in situ); 2 more
- BaraA2 (Baramicin A2): (embryonic stage 15, RNA in situ); (embryonic stage 14, RNA in situ); 2 more
- esg (escargot): (embryonic stage 12, RNA in situ); (embryonic stage 14, RNA in situ); 4 more
- TwdlE (TweedleE): (embryonic stage 16, RNA in situ); (embryonic stage 15, RNA in situ); 2 more
- Gld (Glucose dehydrogenase): (embryonic stage 13, RNA in situ); (embryonic stage 16, RNA in situ); 2 more
- Dr (Drop): (embryonic stage 14, RNA in situ); (embryonic stage 13, RNA in situ); 2 more
- Kdm5 (Lysine demethylase 5): (embryonic stage 14, RNA in situ); (embryonic stage 13, RNA in situ); 2 more
- p130CAS (p130CAS): (embryonic stage 15, RNA in situ); (embryonic stage 16, RNA in situ); 2 more
- CG16798 (uncharacterized protein): (embryonic stage 16, RNA in situ); (embryonic stage 13, RNA in situ); 2 more
- Him (Holes in muscle): (embryonic stage 15, RNA in situ); (embryonic stage 16, RNA in situ); 2 more
- Tg (Transglutaminase): (embryonic stage 14, RNA in situ); (embryonic stage 16, RNA in situ); 2 more
- fj (four-jointed): (embryonic stage 12, RNA in situ); (embryonic stage 11, RNA in situ)
- Pepck1 (Phosphoenolpyruvate carboxykinase 1): (embryonic stage 15, RNA in situ); (embryonic stage 14, RNA in situ); 2 more
- sna (snail): (embryonic stage 14, RNA in situ); (embryonic stage 15, RNA in situ); 2 more
- dpa (disc proliferation abnormal): (embryonic stage 11, RNA in situ); (embryonic stage 12, RNA in situ)
- caup (caupolican): (embryonic stage 14, RNA in situ); (embryonic stage 15, RNA in situ); 2 more
- Cyp6a17 (Cytochrome P450 6a17): (embryonic stage 15, RNA in situ); (embryonic stage 13, RNA in situ); 2 more
- Amy-p (Amylase proximal): (embryonic stage 15, RNA in situ); (embryonic stage 14, RNA in situ); 2 more

Further genes annotated to more specific terms (2):
en wg
